Organism: Homo sapiens
Source: Harmonizome dataset GO Cellular Component Annotations 2015
Set type: cellular component

Genes (294):
TGFBR1, ADRA2A, ITGAD, TOLLIP, PTPRN2, ITGA9, DIABLO, NPR1, TRAT1, IRAK2, ZAP70, SHISA9, IL6R, PLXNA1, GRIK2, ACVR1, OSMR, CHRNB4, CHRNB2, SYK, ITGB5, DLG1, KCTD8, NPNT, OLR1,
ITGB2, RXRA, ITGAX, TLR7, DLG2, IL13RA1, TSHR, ITGB8, PLXNA4, PTPRA, IFNL1, DLG3, BCL10, TSPAN32, ITGA11, LRP8, LOXL4, ERBB4, GRIN3B, ITGA2, BMPR1B, NRP1, ROR1, ACVR1B, LRP1,
ITGB4, ERBB3, FCRL5, MTTP, GRIN2A, PIGR, CR2, KCTD16, IRAK1, TRPV3, GABRQ, GRIN2D, CD3D, CD74, CSF1R, NLGN1, CSF1, DDR1, CAPRIN2, ITGA3, ABHD12, ITGA8, RAMP2, TM7SF2, CHRNA1,
DAB2, CD44, GABRB2, TGFBR3, PKD1L3, VWC2, MUSK, PORCN, GABRB3, TGFBR2, GRIK5, CPT1C, GRIA4, ITLN1, RNMT, PLA2R1, SDCBP, LY96, GPR61, OLFM2, GABRG1, SORBS1, CD8A, EGFR, GRIN3A,
TAOK2, OLFM3, ADCYAP1R1, GRIK1, IL6, GPR37L1, KCTD12, MYH9, CACNG7, INSR, GABRB1, GPR20, RFFL, NRP2, GRM7, NR3C2, LRP6, GPR119, ITGAM, TRAF6, VWC2L, APP, CHRND, IFNLR1, KLRC2,
ADRB2, CACNG2, GRID2, INSRR, GRIK3, ENG, GABBR2, NTRK3, CD200R1, CD79A, SHANK2, CHRNB3, PKD2L1, ABCG8, CD79B, GABRG2, IL4R, CHRNA2, GRM1, RNF31, ITGA1, FLT4, CHRNB1, CNTFR, PTK2B,
GRIN2B, PLXNA3, ITGAL, TRPC1, OLFM1, RAMP3, TLR6, MTNR1A, ITGA2B, CSF2RB, TRAF5, NT5DC3, CD4, IGF1R, CHUK, IRS1, MCOLN1, ITGA7, LRP5, TAS1R2, ADGRV1, P2RX3, HTRA2, CHRNA4, ITGB1,
NOTCH3, NETO1, ABHD6, AHRR, CACNG3, TAS1R3, CNIH2, RET, ITGA5, ACVR2B, STXBP5, ITGAE, GPR37, SHANK1, IMPG2, ITPR2, CD247, GPR160, GPRC5C, CD8B, NOTCH2, TNFRSF1A, CHRNA5, LEPR, VDR,
PEX5L, GABBR1, ITPR3, VIPR1, RAMP1, FLT1, PTH1R, KLRD1, LRP1B, SACM1L, GRIA1, PTPRB, TRIL, EPS8, ITGA10, GRIK4, NTRK2, ITGB6, DLG4, PTPN6, HSPD1, CD40, LRRTM4, GRIA2, IL23R,
GRIN2C, SMAD3, IRAK3, FGFR1, TRIP6, CACNG5, LIFR, TLR4, STOML2, GRIN1, TRAF3, GPR101, SLITRK5, NOTCH1, NR1H3, P2RX2, VLDLR, TRADD, CNIH3, ABCG5, IKBKB, GHR, NTRK1, TLR2, GABRA1,
CD3E, PLXNA2, SHISA6, CR1L, GPR84, CHRNA6, PLXDC1, GRIA3, IL6ST, GPR63, LYN, ITGB3, BIRC2, CD3G, ACVR2A, LRP2, ITGAV, CHRNE, GPR62, GRID1, CACNG8, TLR1, AHR, CHRNA3, IL12RB1,
CHRNA10, PLXNB1, ACVR1C, LDLR, IL10RB, CHRNA9, RIPK1, ADRB3, ITGA6, CARD11, CHRNG, ITGB7, NETO2, TRAF2, GABRA5, ITGA4, KLRC1, CACNG4, ERBB2

Gene list: receptor complex
Any protein complex that undergoes combination with a hormone, neurotransmitter, drug or intracellular messenger to initiate a change in cell function. (Gene Ontology, GO_0043235)
Link: http://amigo.geneontology.org/amigo/term/GO:0043235
